Cell type: Immune cell, Brain, Glioma
Species: Homo sapiens
Database: CellMarker 2.0
Cell Ontology: CL:0000738
Papers: Single-cell multimodal glioma analyses identify epigenetic regulators of cellular plasticity and environmental stress response. Nature genetics 2021 (PMID 34594038)
Tissue: Brain
Condition: Glioma

Marker genes (1):
- PTPRC (protein tyrosine phosphatase receptor type C): reported as CD45; experiment (PMID 34594038)
